Methamphetamine abuse
Homo sapiens, DisGeNET, all sources

UMLS: C1456624
Class: Mental or Behavioral Dysfunction

Score below 0.1, mostly text-mined (15):
- COMT (catechol-O-methyltransferase)
- BDNF (brain derived neurotrophic factor)
- BAG3 (BAG cochaperone 3)
- DRD1 (dopamine receptor D1)
- DRD2 (dopamine receptor D2)
- DRD4 (dopamine receptor D4)
- GSK3B (glycogen synthase kinase 3 beta)
- MB (myoglobin)
- MYC (MYC proto-oncogene, bHLH transcription factor)
- SLC6A4 (solute carrier family 6 member 4)
- TAT (tyrosine aminotransferase)
- RIPK3 (receptor interacting serine/threonine kinase 3)
- TAAR1 (trace amine associated receptor 1)
- MLKL (mixed lineage kinase domain like pseudokinase)
- MIR143 (microRNA 143)
